# adenylate cyclase binding

Organism: Homo sapiens
Source: Harmonizome dataset GO Molecular Function Annotations 2023
Set type: molecular function
Association: gene-molecular function associations from curated gene annotations
Measurement: association by literature curation

Interacting selectively and non-covalently with the enzyme adenylate cyclase. (Gene Ontology, GO_0008179)

Genes (9):
- ADCY2 (adenylate cyclase 2)
- ADCY5 (adenylate cyclase 5)
- AKAP12 (A-kinase anchoring protein 12)
- AKAP5 (A-kinase anchoring protein 5)
- AKAP6 (A-kinase anchoring protein 6)
- CALM2 (calmodulin 2)
- CALM3 (calmodulin 3)
- PRSS8 (serine protease 8)
- SERPINB8 (serpin family B member 8)

Link: http://amigo.geneontology.org/amigo/term/GO:0008179
